# Fes family tyrosine kinases

Organism: Homo sapiens
Source: HGNC gene groups

References: PMID:9754447.

Members (2):
- FER (FER tyrosine kinase)
- FES (FES proto-oncogene, tyrosine kinase)

Identifier: HGNC group 1461
Parent terms: subgroup of Non-receptor tyrosine kinases
